Organism: Homo sapiens
Source: DisGeNET, all sources
Class: Disease or Syndrome

Score 0.1 to 0.3 (20):
- ABCC2 (ATP binding cassette subfamily C member 2)
- TFAM (transcription factor A, mitochondrial)
- SLCO1B1 (solute carrier organic anion transporter family member 1B1)
- SLCO1B3 (solute carrier organic anion transporter family member 1B3)
- GPC1 (glypican 1)
- IL12A (interleukin 12A)
- IL12RB1 (interleukin 12 receptor subunit beta 1)
- IRF5 (interferon regulatory factor 5)
- ATP8B1 (ATPase phospholipid transporting 8B1)
- POU2AF1 (POU class 2 homeobox associating factor 1)
- SLC2A1 (solute carrier family 2 member 1)
- SPIB (Spi-B transcription factor)
- ABCB11 (ATP binding cassette subfamily B member 11)
- TNFSF15 (TNF superfamily member 15)
- TNPO3 (transportin 3)
- VPS33B (VPS33B late endosome and lysosome associated)
- SLC17A5 (solute carrier family 17 member 5)
- GLRX5 (glutaredoxin 5)
- VIPAS39 (VPS33B interacting protein, apical-basolateral polarity regulator, spe-39 homolog)
- MMEL1 (membrane metalloendopeptidase like 1)

Score below 0.1, mostly text-mined (12):
KLHL1, SYCE1L, GPT, ABO, ABCC6, ABCC1, S100A12, SLC25A13, CARD9, GGTLC1, ATP11C, LOC102724197

Disease: Conjugated hyperbilirubinemia
UMLS: C0268307
